Organism: Schizosaccharomyces pombe
Source: Gene Ontology annotations
Aspect: molecular function
Evidence codes: TAS traceable author statement

Genes annotated directly (1):
- ppr4 (translation regulator Ppr4): enables, TAS (has input cox1) PMID:38499152

GO term: mRNA 5'-UTR binding
Binding to an mRNA molecule at its 5' untranslated region.
Identifier: GO:0048027
Synonyms: mRNA 5' UTR binding
Parent terms: is a mRNA binding
